phosphatidylinositol bisphosphate binding
Canis lupus familiaris, Gene Ontology annotations

Binding to phosphatidylinositol bisphosphate.

Identifier: GO:1902936
Parent terms: is a anion binding
Child terms with annotated genes: phosphatidylinositol-4,5-bisphosphate binding (52); phosphatidylinositol-3,4-bisphosphate binding (13); phosphatidylinositol-3,5-bisphosphate binding (21)
Aspect: molecular function
Evidence codes: IBA biological aspect of ancestor; IEA electronic annotation

Genes annotated directly: enables, IBA; IEA (5):
TTPA, PIRT, CLVS1, CLVS2, TTPAL

Genes annotated directly: enables, IEA (4):
ADAP1, ADAP2, KCNH1, RLBP1

Further genes annotated to more specific terms (66):
- A0A8I3NEP4
- ACTN2 (actinin alpha 2)
- AMER1 (APC membrane recruitment protein 1)
- AMER2 (APC membrane recruitment protein 2)
- AMER3 (APC membrane recruitment protein 3)
- ARAP3 (ArfGAP with RhoGAP domain, ankyrin repeat and PH domain 3)
- ATP13A2 (ATPase cation transporting 13A2)
- AVIL (advillin)
- CAPG (capping actin protein, gelsolin like)
- CGAS (cyclic GMP-AMP synthase)
- EXOC1 (exocyst complex component 1)
- EXOC7 (exocyst complex component 7)
- FCHO2 (FCH and mu domain containing endocytic adaptor 2)
- FCHSD1 (FCH and double SH3 domains 1)
- FCHSD2 (FCH and double SH3 domains 2)
- FLII (FLII actin remodeling protein)
- FRMPD4 (FERM and PDZ domain containing 4)
- GBF1 (golgi brefeldin A resistant guanine nucleotide exchange factor 1)
- GRAMD2A (GRAM domain containing 2A)
- GSDMA (gasdermin A)
- GSDMC (gasdermin C)
- GSDMD (gasdermin D)
- GSDME (gasdermin E)
- GSN (gelsolin)
- HIP1 (huntingtin interacting protein 1)
- HIP1R (huntingtin interacting protein 1 related)
- JPH2 (junctophilin 2)
- KCNJ1 (potassium inwardly rectifying channel subfamily J member 1)
- KCNJ2 (potassium inwardly rectifying channel subfamily J member 2)
- KCNQ1 (potassium voltage-gated channel subfamily Q member 1)
- KRIT1 (KRIT1 ankyrin repeat containing)
- LDLRAP1 (low density lipoprotein receptor adaptor protein 1)
- MAPKAP1 (MAPK associated protein 1)
- MTSS2 (MTSS I-BAR domain containing 2)
- MYO1G (myosin IG)
- PHLDA3 (pleckstrin homology like domain family A member 3)
- PICALM (phosphatidylinositol binding clathrin assembly protein)
- PLA2G4E (phospholipase A2 group IVE)
- PLEKHA2 (pleckstrin homology domain containing A2)
- PLEKHA4 (pleckstrin homology domain containing A4)
- PLEKHA5 (pleckstrin homology domain containing A5)
- QTRT1 (queuine tRNA-ribosyltransferase catalytic subunit 1)
- RAB35 (RAB35, member RAS oncogene family)
- RAG2 (recombination activating 2)
- RS1 (retinoschisin 1)
- SCIN (scinderin)
- SDCBP2 (syndecan binding protein 2)
- SESTD1 (SEC14 and spectrin domain containing 1)
- SH3PXD2B (SH3 and PX domains 2B)
- SNAP91 (synaptosome associated protein 91)
- SNX14 (sorting nexin 14)
- SNX18 (sorting nexin 18)
- SNX20 (sorting nexin 20)
- SNX21 (sorting nexin family member 21)
- STXBP6 (syntaxin binding protein 6)
- SVIL (supervillin)
- TPCN1 (two pore segment channel 1)
- TPCN2 (two pore segment channel 2)
- TULP1 (TUB like protein 1)
- TWF2 (twinfilin actin binding protein 2)
- VIL1 (villin 1)
- VILL (villin like)
- WDR45B (WD repeat domain 45B)
- WIPI1 (WD repeat domain, phosphoinositide interacting 1)
- WIPI2 (WD repeat domain, phosphoinositide interacting 2)
- ZFYVE1 (zinc finger FYVE-type containing 1)
